Organism: Mus musculus
Source: Enrichr library MGI Mammalian Phenotype 2017
Set type: genes associated with a phenotype

Genes (25):
- Kcne2 (potassium voltage-gated channel, Isk-related subfamily, gene 2)
- Kitl (kit ligand)
- Sh3bp2 (SH3-domain binding protein 2)
- Slc9a4 (solute carrier family 9 (sodium/hydrogen exchanger), member 4)
- Runx3 (runt related transcription factor 3)
- Sox2 (SRY (sex determining region Y)-box 2)
- Prkdc (protein kinase, DNA activated, catalytic polypeptide)
- Slc9a2 (solute carrier family 9 (sodium/hydrogen exchanger), member 2)
- Smad3 (SMAD family member 3)
- Il18 (interleukin 18)
- Gast (gastrin)
- Aire (autoimmune regulator)
- Olfm4 (olfactomedin 4)
- Spdef (SAM pointed domain containing ets transcription factor)
- Ocln (occludin)
- Relb (Relb proto-oncogene, NFKB subunit)
- Xcl1 (chemokine (C motif) ligand 1)
- Il4 (interleukin 4)
- Ifng (interferon gamma)
- Foxp3 (forkhead box P3)
- Sharpin (SHANK-associated RH domain interacting protein)
- Top3b (topoisomerase (DNA) III beta)
- Slc33a1 (solute carrier family 33 (acetyl-CoA transporter), member 1)
- Il6st (interleukin 6 signal transducer)
- A4gnt (alpha-1,4-N-acetylglucosaminyltransferase)

Gene set: MP:0001873 stomach inflammation
